Organism: Mus musculus
Source: TargetScan Mouse
Method: predicted from conserved seed matches in 3' UTRs; 8mer sites are usually the strongest, then 7mer-m8 and 7mer-A1

Predicted targets whose best site is 7mer-1a (188):
Tmem126a, Raph1, Tnrc6b, Nlk, Cntfr, Glrb, Ctdspl2, Xkr7, Sema5a, Bmal1, Cyp7b1, Ubr1, Fam78b, Anp32e, Dyrk1a, Caprin1, Gpr180, Sec62, Sgk3, Phlda3, Morf4l1, Ypel4, Pclo, Tcf12, Nbea,
Mast4, Egln1, Taf1d, Rapgef1, Glcci1, Nuak1, Pdap1, Epc2, Cdc14b, Acsl1, Nemf, Zfp608, Lcor, 6030445D17Rik, Sestd1, Mecp2, Lratd1, Bcl11b, Tsc22d1, Crebrf, Hadhb, Met, Insig1, Arhgef3, Pank2,
Dgcr2, Kazn, Zyg11b, Msi2, Rabgef1, Arhgap32, Atp5mc3, Ccnd1, Brd10, Abl1, Aco2, Ptp4a1, Acaca, 5031439G07Rik, Tnrc6a, Cltc, Ywhaq, Nfib, Bmi1, Stx16, Fbxo28, Ogfrl1, Foxk1, Ugcg, Src,
Dlx5, Pcsk1, Gabpb2, Mapk10, Vsnl1, Ankrd52, Acvr2a, Cluh, Tardbp, Trpm6, Ivns1abp, Scn1a, Ddx6, Dpy19l4, Pde6h, Sema6a, Susd6, Nfil3, Ap2b1, Josd1, Sparc, Tfdp2, Kat6a, Tnpo1, Mgat3,
Zbtb7b, Bmerb1, Adcy9, Ets2, Zfp462, Naa25, Slc9a7, Hnrnpa2b1, Tusc2, Plpp3, Kpnb1, Gpat4, Fbxl17, Kctd16, Fcho1, Ppp1r2, Slc7a14, Ell2, Mapk9, Ccny, Nsun7, Pigh, Csrnp2, Plagl2, Gskip,
Cab39, Tcf4, Ccdc178, Dr1, Tbk1, Fkbp5, Ptgr2, Serpinc1, Gli3, Etv1, Xpo4, Ripk1, Runx1t1, Sik1, Vti1a, Btbd7, Wdfy3, Kcnb2, Prkca, Ppp1cb, Vcan, Slc30a7, Ing2, Dpm1, Rpgrip1l,
Osbpl7, Camk2d, Snai2, Zfp532, Dgki, Ube2d2a, En2, Bcl7a, Lmo4, Dnmt3b, Zdhhc20, Kctd9, Csnk1a1, Zmym4, Rap1a, Mbnl1, Igfbp5, Ebf1, Ice1, Col17a1, Sez6l, Pcsk2, Rfx7, Man1a2, Mrpl47,
Pex14, Map3k13, Ptpn3, Cask, Nmnat2, Acot13, Prpf19, Cnpy1, Mafk, Riok3, Fbxo43, Impa1, Eif4e

Predicted targets whose best site is 7mer-m8 (239):
Srek1 Ythdf3 Dock9 Stag2 Zfhx4 Nwd2 Camsap2 Runx2 Fbxo30 Skida1 Ephb2 Gcnt4 Sgms1 Clstn1 Grm4 Pitx2 Trp53inp1 Arhgap15 Mpz Cul3 Sptlc2 Ric8b Celf4 Galntl6 Nlgn1
Zc3h12c Snx24 Ep300 Matr3 Macrod2 Adcy1 Cdv3 Trp53inp2 Rev1 Bnip2 Axin1 Tmem167 Ift54 Peli2 Irf2bpl Psmd1 Ccdc88a Rcbtb1 Strbp Grhl3 Eno4 Rims1 Pex5l Phf2 Kif21b
Atp8a2 Homer3 Xpot Tmem170 Mapk8 Kcne2 Braf Sema3g Yaf2 Prorsd1 Hdac9 Sema3a Rbm47 Mapk6 Kifap3 Ier5l Crocc2 Cse1l Ago4 Dnajc25 Gramd1c Clock Epha7 Hbegf Golph3l
Lclat1 Cep170 Mtrf1 Gm5464 Zzz3 Bnc2 Gdap2 Mmd Ptbp3 Mapkap1 Galnt16 Sertad3 Ppip5k2 Atp8b2 C230062I16Rik Wiz Meis2 Unc50 Strn Rnf207 Tmem255a Rlim Mmp16 Mef2d Asxl2
Ttc39a Rnf111 Map4k4 Meis1 Hdx Erp44 Arhgap5 Zdhhc9 Dcx Spire1 Klhdc10 Tmcc1 Rims4 Crebzf Sfxn5 Nckap1 Echdc1 Clcn5 Lrrn3 Foxp2 S100pbp Cib2 Setbp1 Mios Slain2
Slc6a6 Hnrnpab Ipmk Slc30a9 Rrm1 Hes1 Pcdh17 Hpd Fsd1l Agpat5 Rc3h2 Ikzf2 Ptbp2 Nvl Sdc4 Rprm Dck Kmt2c Calm1 Ccser1 Mtch2 Sulf2 Pcgf5 Kcna3 Zmiz1
Scml4 Ptprn Mindy2 Rassf10 Hspe1 Pum1 Ror1 Cetn3 Zic1 Dhrs3 Fam219a Zfp182 Mdm4 Cux1 Smarcd1 Mbnl2 Aff1 Sox30 Rnf38 Ppl Necab1 Nemp2 Atpsckmt Tlk1 Zhx3
Pknox2 Slc39a10 Gprasp2 Tent2 Sox7 Ccdc9b Zmat4 Pum2 Pfkfb2 Derl2 Casd1 Crispld1 Abhd17c Col5a2 Pphln1 Adpgk Cadm2 Ctr9 Pgk1 Rap1gap2 Amfr Kmt2a Ank Irag1 Rbm25
Rps6ka3 Mrpl39 Dram2 Asxl1 Map3k12 Cyth3 Bola3 Htr1b Mia3 Gmfb Pdcd10 Tgfb3 Gnrh1 Slc23a2 Alg14 Gmcl1 Lrrc38 Fam3c Spast Rab30 Gnaq Smc3 Zeb2 Creb1 Trim56
Itgb3bp Slc25a33 Il1rapl1 Rtn2 Lrrc57 Baiap2l1 Col25a1 Arsb Usp3 Adrb2 Spty2d1 Phlda1 Fign Adamts3

Predicted targets whose best site is 8mer (369):
Nr2f2, Shh, Agap1, Map3k2, Wdr41, Crb2, Appl1, AW209491, Zcchc8, Fsd2, Naip2, Bst1, Ano5, Gm28635, Nudt11, Zbtb46, Cdk5rap2, St8sia6, Slc7a9, Relch, Nufip2, St18, Agbl3, Zmynd11, Sp4,
Rictor, Twsg1, Upf2, Krt87, Tmtc2, Parp14, Cdh10, Pcbp2, Phc3, Ppp1r26, Sec16b, Umad1, Zfp326, Pou2f1, Arhgap42, Zmat3, Inhba, Irs2, Atg14, Adamts6, St8sia4, Ostn, Stox2, Tmem248, Mtr,
Ubn2, Tmem267, Larp1b, Rap2a, Cops7b, Cln5, Dnmt3a, Pmm2, Foxk2, Cramp1, Smurf1, Otc, Cd28, Il13ra2, Atf6, Vmac, Lrrcc1, Gad2, Pde4d, Slc39a9, Ap5m1, Rgs17, Osmr, Esr1, Tsc22d2,
Dlg5, Colgalt2, Cep128, Col22a1, Ccdc171, Chd9, Sostdc1, Dusp5, Slc4a4, Dhrs9, Bmper, Rbms1, Prickle2, Sh3pxd2a, H3f3a, Hnrnpul2, Cited2, Tmed8, Zfp148, Ccng1, Cnnm2, Tax1bp3, Zfp512b, Cav2, Gxylt1,
Mrps22, Plcb1, Tmem53, Afap1l2, Fam135b, Osbpl8, Rapgef4, Pafah1b2, Pogk, Zfp652, Clec1a, Socs2, Hycc2, Usp45, Mterf2, D630045J12Rik, Bhlha9, Med12l, Pon2, Memo1, Selenot, Cul1, Insm1, Kcmf1, Zfp607a,
Rab8b, Nr4a3, Slc4a5, Fkbp1b, Usp30, Wwp1, Kcnj15, Lasp1, Thoc2, Srsf1, Pcdhb14, Mex3c, Lpin1, Mbnl3, Jmy, Prkcb, Adgrg2, Twf1, Tox3, Morc4, Slc2a3, Hnrnpl, Rhoq, Tal2, Kdsr,
Dnajc21, Hs2st1, Gpc4, Farp1, Plekhg3, Prokr1, Larp4, Ralb, Ppwd1, Ap3m1, Flrt2, Stx19, Gpr85, Cdh6, Tada1, Ptprn2, Ocel1, Slc12a2, Kcnd3, Chd2, Fat1, Postn, Bicral, Oga, Taf5,
Clcn3, Nfam1, Mid2, Ttll4, Tial1, Mvb12b, Pgr15l, Ube3a, Insyn2b, Luc7l3, Cfap45, Btbd3, Pola1, Rgs7bp, Akirin1, Gfpt1, Klf10, Kif2a, Bbx, Abce1, Zfp292, Eml5, Dyrk2, Ubxn8, Ube2n,
Pura, Trpv3, Sptssa, Crk, Camk4, Spag9, Apc, Neto2, Ube2w, Xrn2, Slc1a2, Cdk13, Zfp329, Plscr2, Gabra1, Aff4, Hook3, Cpeb4, Slc8a1, Usp46, Hadh, Vdac3, Socs6, Itpr2, Ap1g1,
Fmnl2, Asb4, Parp8, Mical2, Npr3, Tmem69, Ccng2, Ferry3, Macir, Lnx2, Ndufaf7, Dtl, Lpp, Ptprk, Prps2, Lats2, Bptf, Lrrtm2, Glis3, Prkaa2, Tmem174, Ap1s3, Igsf10, Ube2b, Klhl15,
Rnf34, Fosl2, Med14, Tpgs2, Zbtb20, Ebf3, Scamp1, Khdrbs1, Dcp2, Dis3, Ppp1r12a, Hipk1, Nalf1, Mims2, Nanp, Vdac3-ps1, Rtn4rl1, Wdr12, Nsg1, Ccnc, Xrcc2, Paqr9, Sorbs2, Arpp19, Mcf2,
Naa30, Adam23, Adk, Orc2, Rtl5, Dnm1l, Parg, Arid2, Krt1, Ahr, Ovol1, Fyn, Gls, Atf2, Ffar1, Rcbtb2, Sp9, Skp2, Fam184b, Fam47e, Zfp397, Edn1, Ctnnd1, Virma, Kynu,
Plxnc1, Tmod2, Pom121l2, Cenpc1, Plekhh2, Arfgef3, Tshr, Sdccag8, Egr3, Inpp4b, Zfp281, Cnot10, Fam76b, Esyt3, Cilk1, Map3k20, Nova1, Map3k1, Pxdn, Pspc1, Slitrk3, Phf12, Ndrg3, Kcnk10, Lmo2,
Slc32a1, Kpna1, Epha6, Tinag, Nup153, Abhd18, Id4, Map4k3, Trps1, Rasal2, Stag1, Npas2, Klf13, Cdc37l1, Cracd, Myoz2, Atp1b4, Syncrip, Socs3, Znrf3, Arid1a, Lrp4, Irx4, Antxr2, Avl9,
Zfp236, Gabarapl1, Tmem65, Tada2b, Zfand5, Dstyk, Col4a1, Txlnb, Spen, Slc17a6, Gpatch1, Lancl3, Nedd4l, Mpv17, Nxph1, 1700034J05Rik, Dph2, Nrp1, Ebf2

microRNA family: miR-203-3p.2
